# DNA topoisomerase type II (double strand cut, ATP-hydrolyzing) inhibitor activity

Organism: Pseudomonas aeruginosa PAO1
Source: Gene Ontology annotations
Aspect: molecular function
Evidence codes: IBA biological aspect of ancestor; IEA electronic annotation

Binds to and stops, prevents or reduces the activity of ATP-hydrolyzing DNA topoisomerase. ATP-hydrolyzing DNA topoisomerase catalyzes the DNA topological transformation by transiently cleaving a pair of complementary DNA strands to form a gate through which a second double-stranded DNA segment is passed, after which the severed strands in the first DNA segment are rejoined; product release is coupled to ATP binding and hydrolysis; changes the linking number in multiples of 2.

Genes annotated directly (1):
- PA4530 (zinc-binding protein): enables, IBA; IEA

Identifier: GO:0008657
Synonyms: DNA gyrase inhibitor activity
Parent terms: is a enzyme inhibitor activity; is a ATPase inhibitor activity; is a DNA topoisomerase type II (double strand cut, ATP-hydrolyzing) regulator activity
